# LCORL (ligand dependent nuclear receptor corepressor like)

Organism: Homo sapiens
Source: ChEA3 tissue library, endocrine glands
Content: genes co-expressed with the factor in samples of this tissue

Co-expressed genes (300):
HMGB1P14, RLF, ZNF35, NUFIP2, ADAM21, RBM15, RP11-393I2.2, RP11-18B3.2, NUP58, MTND5P26, TMEM38B, ARL5B, RELT, MTND4P32, CTD-2540L5.9, RASAL2, CHD1, ZNF654, ZSCAN20, ZNF878, ZBTB11, GEM, EAF1, CBX5P1, ADNP2,
POLR3D, CCNT1, MFAP3, ADAM20, TAF9, CELF1, RP4-814D15.1, COX6A1P2, NEU1, GAS2L3, ZNF670, SPTLC1P1, MOB1A, RPL7AP65, CTBP2P8, KPNA4, ELL, RAB8B, RBM27, ALKBH1, MARK2P8, RALGAPA1P1, RP11-392O18.2, RP11-529H22.1, HIF1A,
SIRT1, TMPRSS15, SOCS4, PPP1R15A, SRFBP1, LAMP2, RP11-575G13.2, MAGEA3, RPL21P121, ATG14, RP11-156P1.2, MYSM1, RRN3, M6PR, CBL, B3GNT5, WDR49, SCML1, PUM1, DYRK3, MTCYBP32, NEMP1, MAGEA2, TEX10, RBM24,
ZNF473, RP11-235P11.1, SRP72P2, ZBTB34, KYAT1, USP36, KLHL11, RP11-767N6.2, CTD-2410N18.5, FANCB, PI4K2A, FAM53C, TATDN1P1, RP11-737O24.3, C4orf46, SNAPC1, MTATP6P19, OCLM, SHOX2, PAQR3, SEC61A2, RLIM, ZNF695, ZNF441, CDK2,
KLHL15, ZNF292, EPHA5, TRPC4, IFRD1, CLDND1, MXD1, ZNF281, PTAR1, MIMS1, GNG12, NUP153, LIN54, GPR3, ZNF322P1, RRAGD, ZNF317, GAD2, ADCY10, PLD6, SAMD8, RAD17P2, RP11-544O24.2, FOXN2, AC002075.3,
ETF1, MKLN1, DDX6, UBXN7, SDCBP, RPS26P6, MAGEC2, SLC19A2, RP11-201O14.1, YES1, NCR3LG1, NPAT, MIPEPP1, TRPM7, CTDSPL2, ZNF887P, MAP3K19, AMD1, MAGEA2B, VMA21, RNF114, ZSWIM6, ZNF207, RCOR1, RBM48P1,
LRTM3, GLA, ZFYVE1, AC009022.1, TCF24, NFIL3, AGFG1, EIF5A2, GAPVD1, CKS1BP3, RP11-272L13.4, LSMEM1, FEM1C, GJA9, WNT16, TAF4B, TET3, RBM12, HAUS2, SEPTIN7P6, ZNF805, RPRD1B, HNRNPA1P68, RP11-1070B7.3, HRH1,
MEX3B, RP11-225N10.3, HEXB, ATAD2, SLC7A5P2, LIN7C, UHRF2, GNL2, C5orf34, PVR, SGPP1, KLHL26, FERMT2, UBR4, FERP1, ELK1, RPL23AP30, SMURF1, FOXD1, PWWP2A, YWHAG, ZBED6, TFRC, ZNF433, PLEKHF2,
GNA13, FTH1P15, GCNT7, MAFG, RBL1, CCDC18, SLC16A1, ZBTB6, SAR1A, OVGP1, ODC1, PPM1D, CDK5R1, SCYL2, AC092641.2, SLC3A2, BAG4, SMCR8, HACD2, ZFYVE26, VAPA, TOP3A, FUBP1, ATP6V1B2, POU5F1P4,
MTCO2P19, YOD1, MTPN, DLX2, DNTTIP2, CTD-2269E23.2, PAICSP1, LY96, MTCO3P19, GPNMB, HBS1L, ZNF367, ZNF57, ULBP3, FBXO33, MAGEA12, ARHGAP5, RP11-123N4.4, PDE12, SPTY2D1, TNFSF9, MMP16, TMED7-TICAM2, ILRUN, PPP2R2A,
MAPK6P3, ADAM17, RPL12P24, PDHA1P1, OR2L1P, CFHR3, PPM1AP1, KIF24, HASPIN, UTP20, RBBP5, LRRC8E, UBQLN1, RP11-536L3.4, TXNL4B, CHRM4, SLC7A5P1, SENP1, AC010240.2, TICRR, CLTC, CSAG1, OSTM1, SPMIP2, AC007279.2,
TOR1B, XRCC3, TXLNG, THAP1, DIAPH3, ZNF627, RP11-30H9.1, PCBP2P1, PANK3, AL590235.1, RP11-397P13.6, ZNF410, SKIL, AC004980.10, TUFT1, SRPK2, BLZF1, ARL8B, EZH2, PNP, ZNF800, USPL1, MTND4P15, TRMT61A, ENTPD7
